Organism: Homo sapiens
Source: Gene Ontology annotations
Aspect: cellular component
Evidence codes: IBA biological aspect of ancestor; IDA direct assay; IPI physical interaction

Genes annotated directly (11):
- CASTOR1 (cytosolic arginine sensor for mTORC1 subunit 1): colocalizes with, IDA PMID:26972053
- CASTOR2 (cytosolic arginine sensor for mTORC1 subunit 2): colocalizes with, IDA PMID:26972053
- MIOS (meiosis regulator for oocyte development): part of, IDA PMID:35831510; IPI PMID:35831510; IDA PMID:36528027
- SEC13 (SEC13 homolog, nuclear pore and COPII component): part of, IDA PMID:35831510; IPI PMID:35831510; IDA PMID:36528027
- SEH1L (SEH1 like nucleoporin): part of, IDA PMID:35831510; IPI PMID:35831510; IDA PMID:36528027
- SESN1 (sestrin 1): colocalizes with, IDA PMID:25263562; IDA PMID:26449471
- SESN2 (sestrin 2): part of, IDA PMID:31915252
- SESN3 (sestrin 3): colocalizes with, IDA PMID:25263562; IDA PMID:26449471
- SZT2 (SZT2 subunit of KICSTOR complex): colocalizes with, IDA PMID:28199306; IDA PMID:28199315
- WDR24 (WD repeat domain 24): part of, IDA PMID:35831510; IPI PMID:35831510; IDA PMID:36528027; IBA
- WDR59 (WD repeat domain 59): part of, IDA PMID:35831510; IPI PMID:35831510; IDA PMID:36528027

GO term: GATOR2 complex
A multiprotein subcomplex of the GATOR complex that regulates TORC1 signaling by interacting with the Rag GTPase. In human, this complex consists of WDR24, WDR59, MIOS, SEH1L, and SEC13. In S. cerevisiae, this complex is referred to as SEACAT and contains the Sea2p, Sea3p, Sea4p, Seh1p, Sec13p proteins.
Identifier: GO:0061700
Synonyms: SEACAT complex
Parent terms: is a protein-containing complex; part of Seh1-associated complex
